Cell type: Cancer stem cell, Colorectum, Colorectal Cancer
Species: Homo sapiens
Database: CellMarker 2.0
Papers: LGR5 promotes tumorigenicity and invasion of glioblastoma stem-like cells and is a potential therapeutic target for a subset of glioblastoma patients. The Journal of pathology 2019 (PMID 30357839) | LGR5 expression predicts peritoneal recurrence after curative resection of primary colon cancer. British journal of cancer 2019 (PMID 31000786) | An evolving paradigm of cancer stem cell hierarchies: therapeutic implications. Theranostics 2020 (PMID 32194856) | PCGF1 promotes epigenetic activation of stemness markers and colorectal cancer stem cell enrichment. Cell death & disease 2021 (PMID 34148069) | Nanog mediated by FAO/ACLY signaling induces cellular dormancy in colorectal cancer cells. Cell death & disease 2022 (PMID 35177584) | Interaction of lncRNA MIR100HG with hnRNPA2B1 facilitates m 6 A-dependent stabilization of TCF7L2 mRNA and colorectal cancer progression. Molecular cancer 2022 (PMID 35279145)
Tissue: Colorectum
Condition: Colorectal Cancer

Marker genes (6):
- ALDH1A1 (aldehyde dehydrogenase 1 family member A1): reported as ALDH1; experiment (PMID 31000786, 34148069)
- CD44 (CD44 molecule (IN blood group)): experiment (PMID 34148069, 35177584, 35279145)
- CD44v6: experiment (PMID 31000786)
- LGR5 (leucine rich repeat containing G protein-coupled receptor 5): experiment (PMID 30357839, 31000786); review (PMID 32194856)
- POU5F1 (POU class 5 homeobox 1): reported as OCT4; experiment (PMID 34148069)
- PROM1 (prominin 1): reported as CD133; experiment (PMID 31000786, 34148069, 35177584)
